disco (disconnected)
Drosophila melanogaster, TFLink, small- and large-scale evidence

Targets (14):
- CG10598 (uncharacterized protein)
- CG4020 (uncharacterized protein)
- CG43171 (uncharacterized protein)
- CG43178 (uncharacterized protein)
- CG44428 (uncharacterized protein)
- CG5835 (uncharacterized protein)
- CG6766 (uncharacterized protein)
- MED26 (Mediator complex subunit 26)
- meso18E (meso18E)
- Myo10A (Myosin 10A)
- Nadsyn (NAD synthetase)
- Osi17 (Osiris 17)
- rpr (reaper)
- Toll-7 (Toll-7)
